Organism: Homo sapiens
Source: Rat Genome Database disease ontology annotations
Evidence codes: IAGP association of genotype and phenotype

Genes annotated directly (1):
- TMEM132E (transmembrane protein 132E): IAGP from ClinVar; IAGP from OMIM; IAGP from ClinVar PMID:25741868; 2 more

Disease: autosomal recessive nonsyndromic deafness 99
An autosomal recessive nonsyndromic deafness characterized by prelingual, severe to profound sensorineural hearing loss without vestibular dysfunction that has material basis in homozygous or compound heterozygous mutation in the TMEM132E gene on chromosome 17q12.
Identifier: DOID:0111634
Synonyms: autosomal recessive deafness 99; DFNB99; HEARING LOSS, AUTOSOMAL RECESSIVE 99
Parent terms: is a autosomal recessive nonsyndromic deafness
